PMC6538246-pone.0217497.s007.xlsx-A5SS-ENSG00000196628 TCF4
Homo sapiens, Enrichr library Rummagene transcription factors

Study: PMC6538246
Set type: gene sets mined from supplementary tables of open-access papers
Resource: https://rummagene.com/

Genes (111):
- ADAM15 (ADAM metallopeptidase domain 15)
- ADPRM (ADP-ribose/CDP-alcohol diphosphatase, manganese dependent)
- AKT2 (AKT serine/threonine kinase 2)
- ALG13 (ALG13 UDP-N-acetylglucosaminyltransferase subunit)
- AP4M1 (adaptor related protein complex 4 subunit mu 1)
- B3GALNT1 (beta-1,3-N-acetylgalactosaminyltransferase 1 (Globoside blood group))
- BCL2L11 (BCL2 like 11)
- BMF (Bcl2 modifying factor)
- CARD19 (caspase recruitment domain family member 19)
- CDKN2AIP (CDKN2A interacting protein)
- CEP170 (centrosomal protein 170)
- CHD3 (chromodomain helicase DNA binding protein 3)
- CHD9 (chromodomain helicase DNA binding protein 9)
- CLK3 (CDC like kinase 3)
- CLK4 (CDC like kinase 4)
- CPEB2 (cytoplasmic polyadenylation element binding protein 2)
- CPSF7 (cleavage and polyadenylation specific factor 7)
- CTNND1 (catenin delta 1)
- CTSL (cathepsin L)
- CTSV (cathepsin V)
- CTTNBP2 (cortactin binding protein 2)
- DDX51 (DEAD-box helicase 51)
- DMPK (DM1 protein kinase)
- DPH7 (diphthamide biosynthesis 7)
- DRAM2 (DNA damage regulated autophagy modulator 2)
- DUS4L (dihydrouridine synthase 4 like)
- EEF2K (eukaryotic elongation factor 2 kinase)
- EME1 (essential meiotic structure-specific endonuclease 1)
- ERCC3 (ERCC excision repair 3, TFIIH core complex helicase subunit)
- ESYT3 (extended synaptotagmin 3)
- ETF1 (eukaryotic translation termination factor 1)
- FAM219B (family with sequence similarity 219 member B)
- FBXL19 (F-box and leucine rich repeat protein 19)
- FIBP (FGF1 intracellular binding protein)
- FIGNL1 (fidgetin like 1)
- FUZ (fuzzy planar cell polarity protein)
- GAA (alpha glucosidase)
- GON4L (gon-4 like)
- GORAB (golgin, RAB6 interacting)
- GTF3C1 (general transcription factor IIIC subunit 1)
- HNRNPH1 (heterogeneous nuclear ribonucleoprotein H1)
- HYAL2 (hyaluronidase 2)
- IFTAP (intraflagellar transport associated protein)
- INTS6L (integrator complex subunit 6 like)
- IP6K2 (inositol hexakisphosphate kinase 2)
- KAT2A (lysine acetyltransferase 2A)
- KBTBD2 (kelch repeat and BTB domain containing 2)
- KLHL17 (kelch like family member 17)
- KLHL24 (kelch like family member 24)
- KMT2C (lysine methyltransferase 2C)
- LRRC23 (leucine rich repeat containing 23)
- METTL23 (methyltransferase 23, arginine)
- MID1 (midline 1)
- MIF4GD (MIF4G domain containing)
- MIGA2 (mitoguardin 2)
- MRE11 (MRE11 double strand break repair nuclease)
- NAXD (NAD(P)HX dehydratase)
- NCBP3 (nuclear cap binding subunit 3)
- NSUN4 (NOP2/Sun RNA methyltransferase 4)
- NXPE3 (neurexophilin and PC-esterase domain family member 3)
- PAIP1 (poly(A) binding protein interacting protein 1)
- PAN2 (poly(A) specific ribonuclease subunit PAN2)
- PARK7 (Parkinsonism associated deglycase)
- PAXBP1 (PAX3 and PAX7 binding protein 1)
- PCF11 (PCF11 cleavage and polyadenylation factor subunit)
- PCNT (pericentrin)
- PDXK (pyridoxal kinase)
- PEX5 (peroxisomal biogenesis factor 5)
- PFDN5 (prefoldin subunit 5)
- PLCXD1 (phosphatidylinositol specific phospholipase C X domain containing 1)
- PLEKHH3 (pleckstrin homology, MyTH4 and FERM domain containing H3)
- PNISR (PNN interacting serine and arginine rich protein)
- PPP1R35 (protein phosphatase 1 regulatory subunit 35)
- PPP4R3A (protein phosphatase 4 regulatory subunit 3A)
- PWWP2B (PWWP domain containing 2B)
- QRICH1 (glutamine rich 1)
- RABGAP1L (RAB GTPase activating protein 1 like)
- RASA4 (RAS p21 protein activator 4)
- RASA4B (RAS p21 protein activator 4B)
- RECQL (RecQ like helicase)
- RIOK3 (RIO kinase 3)
- ROBO3 (roundabout guidance receptor 3)
- RPL12 (ribosomal protein L12)
- RPP21 (ribonuclease P subunit p21)
- RPS3 (ribosomal protein S3)
- RWDD2B (RWD domain containing 2B)
- SCARB1 (scavenger receptor class B member 1)
- SH2B1 (SH2B adaptor protein 1)
- SLC37A4 (solute carrier family 37 member 4)
- SPHK1 (sphingosine kinase 1)
- STK11IP (serine/threonine kinase 11 interacting protein)
- SUPT7L (SPT7 like, STAGA complex subunit gamma)
- SURF2 (surfeit 2)
- TMEM208 (transmembrane protein 208)
- TNFAIP2 (TNF alpha induced protein 2)
- TRAPPC4 (trafficking protein particle complex subunit 4)
- TSPAN4 (tetraspanin 4)
- TTC14 (tetratricopeptide repeat domain 14)
- TTC23 (tetratricopeptide repeat domain 23)
- TTI2 (TELO2 interacting protein 2)
- UNKL (unk like zinc finger)
- USP54 (ubiquitin specific peptidase 54)
- WDR53 (WD repeat domain 53)
- WDR73 (WD repeat domain 73)
- WDR90 (WD repeat domain 90)
- YIF1B (Yip1 interacting factor homolog B, membrane trafficking protein)
- YY1AP1 (YY1 associated protein 1)
- ZC3H11A (zinc finger CCCH-type containing 11A)
- ZC3H11B (zinc finger CCCH-type containing 11B)
- ZDHHC4 (zDHHC palmitoyltransferase 4)
- ZMYND8 (zinc finger MYND-type containing 8)
